HP_LOWER_LIMB_HYPERTONIA
Homo sapiens, MSigDB 2026.2.Hs, Human Phenotype Ontology

Lower limb hypertonia

Exact source: HP:0006895

Members (46):
AFG3L2, ALDH18A1, ASXL1, ATL1, ATRX, CLDN11, EPG5, FA2H, GDAP2, INPP4A, KAT6A, KDM1A, KDM2B, KDM5C, KIDINS220, KIF5A, LBR, MAL, MTPAP, MTRR, PDHA1, PIGA, PNPT1, RARS1, RBSN,
RNU5B-1, RNU7-1, RTN2, SDHA, SDHAF1, SDHB, SDHD, SEPSECS, SLC33A1, SLC35C1, SLC39A14, SMG9, SPG7, SPTAN1, TMEM63B, TSEN15, TSEN2, TSEN34, TSEN54, TUBA4A, VPS37A
